Breast_Grinchuk10_10genes
Homo sapiens, GeneSigDB

Table 3. Selected non-redundant survival-significant gene pairs identified in both cohorts of breast cancer patients

Tissue: Breast
Study organism: Human
Platform: Affymetrix human genome U133 (HG-U133A and HG-133B)
Source paper: PMID 20158880, Table31

Genes (6):
- AC002094.1
- IFT20 (intraflagellar transport 20)
- POLDIP2 (DNA polymerase delta interacting protein 2)
- SARM1 (sterile alpha and TIR motif containing 1)
- TNFAIP1 (TNF alpha induced protein 1)
- VMA12 (vacuolar ATPase assembly factor VMA12)
